Organism: Homo sapiens
Source: Harmonizome dataset DISEASES Curated Gene-Disease Association Evidence Scores
Set type: disease
Association: gene-disease associations by integrating evidence from manual literature curation
Measurement: association by literature curation

Genes (33):
AR, SETX, OPTN, TMEM106B, CHMP2B, FGGY, VCP, ANG, ATXN2, MATR3, TRPM7, TARDBP, HNRNPA1, DCTN1, UBA1, ALS2, ATF1, ERBB4, NEFH, CHCHD10, SMN1, C9orf72, FIG4, SIGMAR1, UBQLN2,
FUS, PFN1, SMN2, SOD1, PRPH, DYNC1H1, VAPB, SPG11

Gene list: motor neuron disease
A neurodegenerative disease that is located_in the motor neurones. (Human Disease Ontology, DOID_231)
